# ubiquitin-dependent protein catabolic process

Organism: Saccharomyces cerevisiae S288C
Source: Gene Ontology annotations
Aspect: biological process
Evidence codes: IBA biological aspect of ancestor; IDA direct assay; IEA electronic annotation; IGI genetic interaction; IMP mutant phenotype; IPI physical interaction; NAS non-traceable author statement; TAS traceable author statement

The chemical reactions and pathways resulting in the breakdown of a protein or peptide by hydrolysis of its peptide bonds, initiated by the covalent attachment of a ubiquitin group, or multiple ubiquitin groups, to the protein.

Genes annotated directly (72):
- RPN8 (proteasome regulatory particle lid subunit RPN8): involved in, TAS PMID:8982460; TAS PMID:9697412
- RPN12 (proteasome regulatory particle lid subunit RPN12): involved in, IMP PMID:10490625
- RPT3 (proteasome regulatory particle base subunit RPT3): involved in, IMP PMID:9724628
- SKP1 (SCF ubiquitin ligase subunit SKP1): involved in, IDA PMID:14747994; IDA PMID:9346238; IDA PMID:9346239; NAS PMID:9499404; 1 more
- TOM1 (E3 ubiquitin-protein ligase TOM1): involved in, IMP PMID:23129771; IBA
- DDI1 (Ddi1p): involved in, IMP PMID:12051757
- HUL5 (ubiquitin-ubiquitin ligase HUL5): involved in, IMP (part of cellular response to heat; occurs in cytosol) PMID:25344756; IBA
- UBC8 (E2 ubiquitin-conjugating protein UBC8): involved in, IMP PMID:10811607; IBA
- MUB1 (MYND-type zinc finger protein MUB1): involved in, IDA (has input RPN4) PMID:18070918; IMP (has input RPN4) PMID:18070918; IBA
- DSC3 (Dsc3p): involved in, NAS PMID:25078903
- YDR131C (uncharacterized protein): involved in, IDA PMID:14747994
- TUL1 (ubiquitin-protein ligase TUL1): involved in, NAS PMID:25078903
- YRB1 (Ran GTPase-binding protein YRB1): involved in, IMP PMID:10991951
- GPB1 (Gpb1p): involved in, IDA PMID:20160012; IMP PMID:20160012
- RSP5 (NEDD4 family E3 ubiquitin-protein ligase): acts upstream of or within, IDA PMID:9462742 | involved in, IMP (part of cellular response to heat; occurs in cytosol) PMID:25344756; IMP PMID:9614172; IEA; IBA
- UFD4 (putative ubiquitin-protein ligase UFD4): involved in, IMP PMID:10089879; IEA
- ASI3 (putative ubiquitin-protein ligase ASI3): involved in, IGI with SSY1 PMID:11454748; IMP (has input ERG11) PMID:25236469; NAS PMID:25236469; IBA
- RPN1 (proteasome regulatory particle base subunit RPN1): involved in, TAS PMID:8982460; TAS PMID:9697412
- HRD1 (E3 ubiquitin-protein ligase HRD1): involved in, IDA (part of ERAD pathway) PMID:14593114; IBA
- SAN1 (ubiquitin-protein ligase SAN1): involved in, IDA PMID:15078868; IDA PMID:15797381; IMP PMID:15797381
- RAD16 (DNA repair protein RAD16): involved in, IDA PMID:16675952; IMP PMID:16675952
- CDC34 (SCF E2 ubiquitin-protein ligase catalytic subunit CDC34): involved in, IDA PMID:14747994; IDA PMID:9346238; IDA PMID:9346239; NAS PMID:9499404
- DSC2 (Dsc2p): involved in, NAS PMID:25078903
- BRO1 (Bro1p): involved in, IMP PMID:12062418
- MDM30 (SCF ubiquitin ligase complex subunit MDM30): involved in, IDA PMID:14747994; IMP PMID:18353967
- UBX7 (Ubx7p): involved in, IMP PMID:14755638
- RAD7 (UV-damaged DNA-binding protein RAD7): involved in, IDA PMID:16675952; IMP PMID:16675952
- DAS1 (SCF ubiquitin ligase complex subunit DAS1): involved in, IDA PMID:14747994
- UBR2 (putative ubiquitin-protein ligase UBR2): involved in, IDA (has input RPN4) PMID:15504724; IGI with RPT1 (has input RPN4) PMID:15504724; IGI with RPN4 (has input RPN4) PMID:15504724; IMP (has input RPN4) PMID:15504724; 1 more
- UFD2 (ubiquitin-ubiquitin ligase UFD2): involved in, IMP (happens during cellular response to ethanol) PMID:10089879; IMP PMID:7615550; IEA; IBA
- RMD5 (ubiquitin-protein ligase RMD5): involved in, IMP PMID:12686616
- DOA4 (ubiquitin-specific protease DOA4): involved in, IMP PMID:17145966
- RPN7 (proteasome regulatory particle lid subunit RPN7): involved in, TAS PMID:8982460; TAS PMID:9697412
- DMA2 (ubiquitin-conjugating protein DMA2): involved in, IGI with DMA1 PMID:21562220; IBA; IEA
- GRR1 (SCF ubiquitin ligase complex subunit GRR1): involved in, IDA PMID:14747994
- DIA2 (DNA-binding SCF ubiquitin ligase subunit DIA2): involved in, IDA PMID:14747994; IMP PMID:23129771
- RKR1 (ubiquitin-protein ligase RKR1): involved in, IMP PMID:20835226
- RPN2 (proteasome regulatory particle base subunit RPN2): involved in, IMP PMID:7565784
- RPT1 (proteasome regulatory particle base subunit RPT1): involved in, IPI with RPT2 PMID:15135049
- ELA1 (elongin A): involved in, IMP PMID:17296727; NAS PMID:17296727
- PSH1 (ubiquitin-protein ligase PSH1): involved in, IDA PMID:21070970; IMP PMID:21070970; IDA PMID:21070971; IMP PMID:21070971
- RPN3 (proteasome regulatory particle lid subunit RPN3): involved in, TAS PMID:8982460; TAS PMID:9697412; IBA
- UFO1 (SCF ubiquitin ligase complex subunit UFO1): involved in, IDA PMID:14747994
- MET30 (ubiquitin-binding SDF ubiquitin ligase complex subunit MET30): involved in, NAS PMID:9499404
- RAD6 (E2 ubiquitin-conjugating protein RAD6): involved in, IMP (has input RPN4) PMID:15504724; IPI with UBR2 PMID:15504724; IMP PMID:8436296
- ELC1 (elongin C): involved in, IDA PMID:16675952; IMP PMID:16705154; NAS PMID:17296727; IEA; 1 more
- YDJ1 (type I HSP40 co-chaperone YDJ1): involved in, IMP (part of cellular response to heat) PMID:25344756
- CDC53 (cullin CDC53): involved in, IDA PMID:14747994; IDA PMID:9346238; IDA PMID:9346239; NAS PMID:9499404; 1 more
- SEM1 (proteasome regulatory particle lid subunit SEM1): involved in, IMP PMID:15572408
- CDC4 (SCF ubiquitin ligase complex subunit CDC4): involved in, IDA PMID:14747994; IDA PMID:9346238; IDA PMID:9346239
- CUE5 (ubiquitin-binding protein CUE5): involved in, IMP (part of cellular response to nitrogen starvation) PMID:25042851; IBA
- LUG1 (Lug1p): involved in, IDA PMID:14747994
- BSD2 (Bsd2p): involved in, IMP PMID:16456538; IBA
- CUL3 (cullin CUL3): involved in, IDA PMID:16675952; IMP PMID:17296727; NAS PMID:17296727; IEA
- RPT5 (proteasome regulatory particle base subunit RPT5): involved in, IMP PMID:9724628
- ASI2 (Asi2p): involved in, IGI with SSY1 PMID:11454748; IMP (has input ERG11) PMID:25236469; NAS PMID:25236469
- RPN14 (Rpn14p): involved in, IMP PMID:17499717
- DMA1 (ubiquitin-conjugating protein DMA1): involved in, IGI with DMA2 PMID:21562220; IBA; IEA
- RPN6 (proteasome regulatory particle lid subunit RPN6): involved in, IMP PMID:12486135; IMP PMID:15611133; IBA
- UBC1 (E2 ubiquitin-conjugating protein UBC1): involved in, IMP PMID:11134048; IGI with UBC4 PMID:2265617; IGI with UBC5 PMID:2265617; IMP PMID:2265617; 1 more
- DEF1 (DNA damage-responsive RNA polymerase-degradation factor DEF1): involved in, IDA PMID:11859374; IMP PMID:11859374
- RPN13 (proteasome regulatory particle lid subunit RPN13): involved in, IMP PMID:11029046; IMP PMID:17499717
- HRT1 (SCF ubiquitin ligase complex subunit HRT1): involved in, IDA PMID:10385629; IMP PMID:10385629; IDA PMID:14747994; NAS PMID:17296727; 2 more
- SAF1 (SCF ubiquitin ligase complex subunit SAF1): involved in, IDA PMID:14747994
- HRT3 (SCF ubiquitin ligase complex subunit HRT3): involved in, IDA PMID:14747994
- UBX3 (clathrin-mediated endocytosis regulator UBX3): involved in, NAS PMID:25078903
- SLX5 (SUMO-targeted ubiquitin ligase complex subunit SLX5): involved in, IMP (has input CSE4) PMID:26960795; IBA
- ASI1 (putative ubiquitin-protein ligase ASI1): involved in, IGI with SSY1 PMID:11454748; IMP (has input ERG11) PMID:25236469; NAS PMID:25236469; IBA
- UMP1 (Ump1p): involved in, IMP PMID:9491890
- RPN9 (proteasome regulatory particle lid subunit RPN9): involved in, IMP PMID:10490597; IBA
- UBX6 (Ubx6p): involved in, IMP PMID:14755638
- RPT2 (proteasome regulatory particle base subunit RPT2): involved in, IMP PMID:9724628

Genes annotated directly: involved in, IBA (12):
UBC5 UBA1 UBC4 HEL1 MPE1 UBC7 APC11 MOT2 DSK2 ITT1 ATS1 DON1

Genes annotated directly: involved in, IEA (10):
- NPL4 (nuclear protein localization protein 4)
- PRE10 (proteasome core particle subunit alpha 7)
- PRE5 (proteasome core particle subunit alpha 6)
- PRE6 (proteasome core particle subunit alpha 4)
- PRE8 (proteasome core particle subunit alpha 2)
- PRE9 (proteasome core particle subunit alpha 3)
- PUP2 (proteasome core particle subunit alpha 5)
- SCL1 (proteasome core particle subunit alpha 1)
- UFD1 (polyubiquitin-binding protein UFD1)
- YUH1 (ubiquitin-specific protease YUH1)

Complexes and other annotated entities (15):
- SCF-Ufo1 ubiquitin ligase complex: involved in, IDA PMID:14747994
- TUL1 E3 ubiquitin ligase complex: involved in, NAS PMID:25078903
- SCF-Saf1 ubiquitin ligase complex: involved in, IDA PMID:14747994
- SCF-Ylr352w ubiquitin ligase complex: involved in, IDA PMID:14747994
- SCF-Ydr131c ubiquitin ligase complex: involved in, IDA PMID:14747994
- SCF-Mdm30 ubiquitin ligase complex: involved in, IDA PMID:14747994
- SCF-MET30 E3 ubiquitin ligase complex: involved in, NAS PMID:9499404
- SCF-Cdc4 ubiquitin ligase complex: involved in, IDA PMID:14747994
- Global genome repair CUL3-RAD7-RAD16-ELC1 ubiquitin ligase complex: involved in, IDA PMID:16675952
- SCF-Dia2 ubiquitin ligase complex: involved in, IDA PMID:14747994
- CUL3-HRT1-ELC1-ELA1 ubiquitin ligase complex: involved in, NAS PMID:17296727
- Asi ubiquitin ligase complex: involved in, NAS PMID:25236469
- SCF-Hrt3 ubiquitin ligase complex: involved in, IDA PMID:14747994
- SCF-Grr1 ubiquitin ligase complex: involved in, IDA PMID:14747994
- SCF-Das1 ubiquitin ligase complex: involved in, IDA PMID:14747994

Further genes annotated to more specific terms (116):
- AMA1 (Ama1p)
- AMN1 (Amn1p)
- APC1 (anaphase promoting complex subunit 1)
- APC2 (anaphase promoting complex subunit 2)
- APC4 (anaphase promoting complex subunit 4)
- APC5 (anaphase promoting complex subunit 5)
- APC9 (anaphase promoting complex subunit 9)
- ASC1 (40S ribosomal protein RACK1 ASC1)
- ATE1 (arginyltransferase)
- BUL1 (ubiquitin-ubiquitin ligase BUL1)
- BUL2 (ubiquitin-ubiquitin ligase BUL2)
- CDC16 (anaphase promoting complex subunit CDC16)
- CDC20 (ubiquitin-protein transferase activating protein CDC20)
- CDC23 (anaphase promoting complex subunit CDC23)
- CDC26 (anaphase promoting complex subunit CDC26)
- CDC27 (anaphase promoting complex subunit CDC27)
- CDC31 (centrin)
- CDC48 (AAA family ATPase CDC48)
- CDH1 (Cdh1p)
- COS1 (Cos1p)
- COS10 (Cos10p)
- COS12 (Cos12p)
- COS2 (Cos2p)
- COS3 (Cos3p)
- COS4 (Cos4p)
- COS5 (Cos5p)
- COS6 (Cos6p)
- COS7 (Cos7p)
- COS8 (Cos8p)
- COS9 (Cos9p)
- CUE3 (Cue3p)
- CUZ1 (Cuz1p)
- DID4 (ESCRT-III subunit protein DID4)
- DOA1 (Doa1p)
- DOC1 (anaphase promoting complex subunit DOC1)
- EAR1 (Ear1p)
- FES1 (Hsp70 nucleotide exchange factor FES1)
- FYV10 (glucose-induced degradation complex subunit FYV10)
- GGA1 (ubiquitin-binding protein)
- GGA2 (phosphatidylinositol 4-phosphate-binding protein)
- GID10 (Gid10p)
- GID11 (Gid11p)
- GID7 (glucose-induced degradation complex subunit GID7)
- GID8 (glucose-induced degradation complex subunit GID8)
- GIM3 (tubulin-binding prefolding complex subunit GIM3)
- HEL2 (E3 ubiquitin-protein ligase HEL2)
- HSE1 (ESCRT-0 subunit protein HSE1)
- HYP2 (translation elongation factor eIF-5A)
- IPA1 (putative polyadenylation protein)
- MAG2 (RING-type E3 ubiquitin transferase MAG2)
- MFB1 (Mfb1p)
- MND2 (Mnd2p)
- MSP1 (protein-degrading AAA family ATPase MSP1)
- MVB12 (ubiquitin-binding ESCRT-I subunit protein MVB12)
- NMA111 (Nma111p)
- PEX10 (ubiquitin-protein ligase peroxin 10)
- PEX12 (ubiquitin-protein ligase peroxin 12)
- PFU1 (Pfu1p)
- PRE1 (proteasome core particle subunit beta 4)
- PRE2 (proteasome core particle subunit beta 5)
- PRE3 (proteasome core particle subunit beta 1)
- PRE4 (proteasome core particle subunit beta 7)
- PRE7 (proteasome core particle subunit beta 6)
- PUP1 (proteasome core particle subunit beta 2)
- PUP3 (proteasome core particle subunit beta 3)
- RAD23 (Rad23p)
- RAD28 (Rad28p)
- RAD4 (Rad4p)
- ROQ1 (Roq1p)
- RPN10 (proteasome regulatory particle base subunit RPN10)
- RPN11 (proteasome regulatory particle lid subunit RPN11)
- RPN5 (proteasome regulatory particle lid subunit RPN5)
- RPT4 (proteasome regulatory particle base subunit RPT4)
- RPT6 (proteasome regulatory particle base subunit RPT6)
- RQC1 (Rqc1p)
- RQC2 (Rqc2p)
- RQT4 (Rqt4p)
- RTT101 (cullin RTT101)
- SHP1 (protein phosphatase regulator SHP1)
- SIS1 (type II HSP40 co-chaperone SIS1)
- SLH1 (RNA helicase)
- SMY2 (Smy2p)
- SNF7 (ESCRT-III subunit protein SNF7)
- SNF8 (ESCRT-II subunit protein SNF8)
- SRN2 (ESCRT-I subunit protein SRN2)
- SSA1 (Hsp70 family ATPase SSA1)
- SSA2 (Hsp70 family chaperone SSA2)
- SSE1 (adenyl-nucleotide exchange factor SSE1)
- SSE2 (adenyl-nucleotide exchange factor SSE2)
- SSH4 (Ssh4p)
- SSM4 (E3 ubiquitin-protein ligase SSM4)
- STP22 (ubiquitin-binding ESCRT-I subunit protein STP22)
- STS1 (Sts1p)
- SWM1 (Swm1p)
- TRE1 (Tre1p)
- TRE2 (putative zinc metalloprotease)
- UBC11 (putative E2 ubiquitin-protein ligase UBC11)
- UBP14 (ubiquitin-specific protease UBP14)
- UBP2 (ubiquitin-specific protease UBP2)
- UBP6 (ubiquitin-specific protease UBP6)
- UBR1 (E3 ubiquitin-protein ligase UBR1)
- UBX2 (Ubx2p)
- UBX5 (DNA protein crosslink repair co-factor UBX5)
- UCC1 (Ucc1p)
- VID24 (glucose-induced degradation complex subunit VID24)
- VID28 (glucose-induced degradation complex subunit VID28)
- VID30 (glucose-induced degradation complex subunit VID30)
- VMS1 (Vms1p)
- VPS20 (ESCRT-III subunit protein VPS20)
- VPS24 (ESCRT-III subunit protein VPS24)
- VPS25 (ESCRT-II subunit protein VPS25)
- VPS27 (ESCRT-0 subunit protein VPS27)
- VPS28 (ESCRT-I subunit protein VPS28)
- VPS36 (ESCRT-II subunit protein VPS36)
- VPS4 (AAA family ATPase VPS4)
- YBR062C (uncharacterized protein)

Identifier: GO:0006511
Synonyms: ubiquitin-dependent protein breakdown; ubiquitin-dependent protein catabolism; ubiquitin-dependent protein degradation; ubiquitin-dependent proteolysis
Parent terms: is a modification-dependent protein catabolic process
Child terms with annotated genes: proteasome-mediated ubiquitin-dependent protein catabolic process (143); ubiquitin-dependent protein catabolic process via the multivesicular body sorting pathway (41)
